GO term: blood microparticle
Species: Rattus norvegicus
Database: Gene Ontology annotations
Description: A phospholipid microvesicle that is derived from any of several cell types, such as platelets, blood cells, endothelial cells, or others, and contains membrane receptors as well as other proteins characteristic of the parental cell. Microparticles are heterogeneous in size, and are characterized as microvesicles free of nucleic acids.
Identifier: GO:0072562
Synonyms: cell membrane microparticle
Parent terms: is a cellular anatomical structure; part of extracellular region
Child terms with annotated genes: endothelial microparticle (4)
Aspect: cellular component
Evidence codes: IBA biological aspect of ancestor; IDA direct assay; ISO sequence orthology; ISS sequence or structural similarity

Genes annotated directly (9):
- Fgb (fibrinogen beta chain): located in, IDA PMID:22014850
- Fgg (fibrinogen gamma chain): located in, IDA PMID:22014850
- Mir223 (microRNA 223): located in, IDA PMID:26065992
- Mir19b2 (microRNA 19b-2): located in, ISO
- Mir19b1 (microRNA 19b-1): located in, ISO
- C1rl (complement C1r subcomponent like): is active in, IBA
- Tgfb1 (transforming growth factor, beta 1): located in, ISS
- Hp (haptoglobin): is active in, IBA | located in, IDA PMID:22014850
- Fga (fibrinogen alpha chain): located in, IDA PMID:22014850

Further genes annotated to more specific terms (4):
- Anxa5 (annexin A5)
- Eng (endoglin)
- Mir503 (microRNA 503)
- Mir503-2 (microRNA mir-503-2)
